Organism: Homo sapiens
Source: miEAA, miRPathDB GO Cellular component mature

microRNAs (8):
- hsa-miR-484
- hsa-miR-744-5p
- hsa-miR-6508-5p
- hsa-miR-148b-5p
- hsa-miR-99a-5p
- hsa-miR-16-5p
- hsa-miR-615-3p
- hsa-miR-3146

microRNA set: mitochondrial membrane
